Dactylomys boliviensis: curated Gene Ontology annotations
Source: UniProt-GOA
Evidence codes: ISS sequence or structural similarity

mitochondrial inner membrane (cellular component, GO:0005743)
- MT-CYB (Cytochrome b): located in, ISS
